# abnormality of corneal epithelium

Organism: Homo sapiens
Source: Harmonizome dataset HPO Gene-Disease Associations
Set type: phenotype
Association: gene-phenotype associations by mapping disease genes to disease phenotypes
Measurement: association by data aggregation

Abnormality of the corneal epithelium, that is of the epithelial tissue that covers the front of the cornea. (Human Phenotype Ontology, HP_0011495)

Genes (59):
- PLEC (plectin)
- PRDM5 (PR/SET domain 5)
- TGFBI (transforming growth factor beta induced)
- MEFV (MEFV innate immunity regulator, pyrin)
- STAT4 (signal transducer and activator of transcription 4)
- HLA-B (major histocompatibility complex, class I, B)
- FGFR2 (fibroblast growth factor receptor 2)
- CERS3 (ceramide synthase 3)
- LBR (lamin B receptor)
- GJB2 (gap junction protein beta 2)
- NTRK1 (neurotrophic receptor tyrosine kinase 1)
- ERCC2 (ERCC excision repair 2, TFIIH core complex helicase subunit)
- SLC39A4 (solute carrier family 39 member 4)
- DRD5 (dopamine receptor D5)
- PAX6 (paired box 6)
- CHST6 (carbohydrate sulfotransferase 6)
- COL4A3 (collagen type IV alpha 3 chain)
- GJB6 (gap junction protein beta 6)
- FGFR3 (fibroblast growth factor receptor 3)
- COL4A5 (collagen type IV alpha 5 chain)
- SPINT2 (serine peptidase inhibitor, Kunitz type 2)
- ELP1 (elongator acetyltransferase complex subunit 1)
- IKBKG (inhibitor of nuclear factor kappa B kinase regulatory subunit gamma)
- MBTPS2 (membrane bound transcription factor peptidase, site 2)
- POLH (DNA polymerase eta)
- MPV17 (mitochondrial inner membrane protein MPV17)
- TLR4 (toll like receptor 4)
- ABCA12 (ATP binding cassette subfamily A member 12)
- CTNS (cystinosin, lysosomal cystine transporter)
- TGM1 (transglutaminase 1)
- ALOXE3 (arachidonate epidermal lipoxygenase 3)
- TNXB (tenascin XB)
- ERCC6 (ERCC excision repair 6, chromatin remodeling factor)
- NIPAL4 (NIPA like domain containing 4)
- GNPTAB (N-acetylglucosamine-1-phosphate transferase subunits alpha and beta)
- IL10 (interleukin 10)
- COL7A1 (collagen type VII alpha 1 chain)
- PLCG2 (phospholipase C gamma 2)
- C4A (complement C4A (Chido/Rodgers blood group))
- PNPLA1 (patatin like domain 1, omega-hydroxyceramide transacylase)
- FOXC2 (forkhead box C2)
- COL4A4 (collagen type IV alpha 4 chain)
- TP63 (tumor protein p63)
- FGF10 (fibroblast growth factor 10)
- DDB2 (damage specific DNA binding protein 2)
- NOD2 (nucleotide binding oligomerization domain containing 2)
- TAT (tyrosine aminotransferase)
- IL12RB2 (interleukin 12 receptor subunit beta 2)
- XPC (XPC complex subunit, DNA damage recognition and repair factor)
- ALDH3A2 (aldehyde dehydrogenase 3 family member A2)
- KIFBP (kinesin family binding protein)
- SAT1 (spermidine/spermine N1-acetyltransferase 1)
- ALOX12B (arachidonate 12-lipoxygenase, 12R type)
- MMP1 (matrix metallopeptidase 1)
- IL23R (interleukin 23 receptor)
- XPA (XPA, DNA damage recognition and repair factor)
- AIRE (autoimmune regulator)
- ZNF469 (zinc finger protein 469)
- VSX1 (visual system homeobox 1)

Link: http://compbio.charite.de/hpoweb/showterm?id=HP:0011495
